GO term: GUG codon-amino acid adaptor activity
Species: Candida albicans SC5314
Database: Gene Ontology annotations
Description: A triplet codon-amino acid adaptor activity that recognizes a GUG codon.
Identifier: GO:0033452
Synonyms: GTG codon-amino acid adaptor activity
Parent terms: is a triplet codon-amino acid adaptor activity
Aspect: molecular function
Evidence codes: ISM sequence model

Genes annotated directly (1):
- tV(CAC)1 (tRNA-Val): enables, ISM PMID:9023104
